Organism: Rattus norvegicus
Source: Rat Genome Database disease ontology annotations
Evidence codes: ISO sequence orthology

Genes annotated directly (4):
- Cdkn2a (cyclin-dependent kinase inhibitor 2A): ISO from CTD PMID:17300232
- Esr1 (estrogen receptor 1): ISO PMID:18076706
- Esr2 (estrogen receptor 2): ISO PMID:18076706
- Tp53 (tumor protein p53): ISO from CTD PMID:17300232

Disease: Vulvar Lichen Sclerosus
Atrophy and shriveling of the SKIN of the VULVA that is characterized by the whitish LICHEN SCLEROSUS appearance, inflammation, and PRURITUS.
Identifier: DOID:9000555
Synonyms: Kraurosis Vulvae; Lichen Sclerosus of Vulva; Vulva Lichen Sclerosus
Parent terms: is a vulvar disease
